Organism: Arabidopsis thaliana
Source: UniBind robust binding sites (part 1 of 3)
Method: ChIP-seq peaks with a well-placed motif match, within 1000 bases of a transcription start site

Genes with a site, most supported first (7937):
AT1G03987, LHY, UMAMIT28, IQD18, KCS1, CIPK9, MIR165a, CYP78A8, AT1G01240, AT1G01250, CNX3, AT1G01310, ETC1, AT1G01390, UGT72B3, TBL25, AT1G01453, LEA14, ACS2, AT1G01490, ASG4, AT1G01540, BPS1, SPPL4, AT1G01670,
PUB54, PRD3, AT1G01710, ATAF1, AT1G04043, AT1G01830, AT1G01840, AT1G01990, GAE2, AT1G02030, AT1G02040, SPL8, AT1G02067, NAC004, AT1G02260, HFR1, AT1G02350, AT1G02550, CLPP5, AT1G02590, AT1G02600, AT1G04137, AT1G02660, AT1G02670, IMPA-6,
AT1G04143, AT1G02700, AT1G02770, AT1G02813, AT1G02816, NLA, TPK1, GSTF6, AT1G03030, AT1G03040, AT1G03050, SPI, MCCA, RAB28, PSAD-2, AT1G03180, AT1G03220, AT1G03230, AT1G03260, AT1G03270, AT1G03290, AT1G03370, AT1G03400, AT1G03440, NET3A,
AT1G03520, PSB27, AT1G03620, POR C, GRXS13, ABCI19, AT1G03982, AT1G03990, AT1G04000, PSAT1, BARD1, AT1G04040, AT1G04237, ABCC5, AT1G04243, AT1G04140, AT1G04150, TPR3, AT1G04200, AT1G04247, KCS2, AXR3, RPS15, AT1G04320, ERF14,
c-NAD-MDH1, AT1G04420, AT1G04500, AT1G04560, AT1G04680, KAB1, AT1G04770, TUA4, AT1G04830, SPS3F, PDIL2-2, AT1G04985, MAPKKK18, HDG2, ZIP5, AT1G05340, AT1G05350, KMS2, OFP12, AT1G05440, NTMC2T2.1, AT1G05520, UGT75B2, UGT75B1, CALS1,
UGT74E2, AT1G05870, STO, AT1G06045, SKIP16, AT1G06120, AT1G06148, ORA59, CLE3, FTSH8, PDS1, PSBP-1, AT1G06690, DRIP1, GAUT6, AT1G04507, AT1G04513, AT1G06980, AT1G07030, AT1G07050, MIR847, AT1G07080, LSH6, AT1G07128, STN1,
AT1G07135, MAPKKK13, AT1G07175, NDA1, AT1G07210, UGT71C4, AT1G07280, AT1G07380, RLP1, AT1G07400, RABA2b, HAI2, AT1G07480, AT1G07500, ftsh10, AT1G04593, TRFL2, AT1G07590, MT1A, AT1G04607, PLL5, AT1G07650, DSI-1VOC, AT1G07660, ECA4,
AT1G04623, AT1G07728, AT1G07750, AT1G07760, AT1G07820, AT1G07830, AT1G07870, LBD1, RNL, NF-YC10, AT1G07985, AT1G08040, AT1G08170, VPS41, AXS2, AT1G08210, AT1G08230, PSAO, AT1G08390, CPNIFS, ENODL18, SYP111, THA1, EDR1, PRA1.E,
CSD1, H2AXA, AT1G08890, ERD6, NF-YC9, PGSIP5, BIP3, RBOHB, PP2-B15, AT1G09176, SARA1A, CRT1b, AT1G09310, GolS3, AT1G09370, AT1G09470, AT1G09480, AT1G09483, AT1G09520, MYB61, AT1G09575, AT1G09600, AT1G04723, ATP-PRT2, AT1G09812,
PUP16, AT1G09870, AT1G04753, AT1G10020, BCAT-2, AT1G10090, AT1G10150, AT1G10225, GRP23, AT1G10280, AT1G10350, GSTU18, ERD9, AT1G10400, PP2A-2, AT1G10440, SNL6, PRIN2, AT1G04803, AT1G10530, PUB18, AT1G10590, AMSH2, PRS3, SEX1,
AT1G04827, AT1G10865, FD1, MLO4, AT1G11010, AT1G11020, AT1G11070, AT1G11175, SCAMP2, AT1G11210, AT1G11220, AT1G11230, AT1G11280, AT1G11330, AT1G11362, AT1G11380, AT1G11390, PYM, AT1G11480, AT1G11700, AT1G04873, SS3, AT1G11785, ADT1, GLX1,
SRS, AT1G04913, AT1G11880, SEC22, AT1G11920, AT1G11930, AT1G11960, AT1G11970, AT1G12030, AT1G12120, AT1G12130, AT1G12170, AT1G12180, FMO, ATBETAFRUCT4, PHR1, AT1G12380, ACR8, AT1G12460, AT1G12500, AT1G04963, AT1G12600, AT1G12630, RPF1, UGE1,
AT1G12800, AT1G12850, SCRM2, AT1G12990, CYP71B2, AT1G13609, AT1G13640, AT1G13670, AT1G05027, AFP2, AT1G13820, AT1G13825, AT1G13830, AT1G13940, VIK, AT1G14010, AT1G14020, FUT8, UCP3, PnsL2, AT1G14200, AT1G14205, SBH2, AT1G14345, AT1G05067,
AT1G05073, UTR3, AT1G14490, MIOX1, THH1, AT1G14640, AT1G05127, HMGA, GAI, AT1G05137, AT1G15002, AT1G15060, LPP2, AT1G15140, AT1G15150, AT1G15165, AT1G15170, AT1G15175, AT1G15180, ABCG35, AT1G15290, AT1G15320, AT1G15330, MBD10, GLYI4,
AT1G15420, AT1G15430, BOR4, IAA5, AT1G15590, AT1G15670, AT1G05177, AT1G05193, AT1G15730, AT1G15740, AT1G05197, TPL, AT1G15800, AT1G15810, AT1G05207, LHCB6, AT1G15825, AT1G15830, AT1G05213, NRAMP6, AT1G15970, PnsB1, WAKL4, AT1G16290, GAPCP-2,
OCT6, AT1G16500, AT1G16510, ABA3, SR45, AT1G05247, AT1G16630, AT1G05253, HCF173, AT1G05257, UP6, AT1G16740, VHP2;2, AT1G16790, AT1G16850, AT1G17090, HBP1, UBP15, CAT8, AT1G17147, ILP1, FUG1, JAZ5, LOX3, EER4,
TRFL3, AT1G17500, HLL, AT1G17570, MYA1, AT1G17600, AT1G17615, NOF1, CSTF77, AT1G17830, AT1G05337, ABCG11, GER2, AT1G05373, AT1G18070, ATARCA, AT1G18090, ATLP-1, EBS5, AT1G18270, AT1G18280, AT1G18310, AT1G18320, EPR1, AT1G18335,
AT1G18360, BEE1, AT1G18460, AT1G18550, AT1G18560, MYB51, AT1G18610, PDCB3, AT1G18660, AT1G18740, AT1G18770, AT1G18773, AT1G18820, AT1G18830, ICS2, AT1G18900, AT1G18940, AT1G18990, AT1G19000, ARR7, AT1G19060, AT1G19070, TTN10, AT1G19110, AT1G19140,
Lhca6, AT1G05473, JAZ1, AT1G19210, ARF19, AT1G05483, AT1G05487, AT1G19230, PARVUS, AT1G19310, AT1G19330, AT1G19340, BES1, AT1G19373, AT1G19376, AT1G19380, AT1G19400, AT1G19460, AT1G19490, AT1G19530, AT1G19650, AT1G19660, CLH1, AT1G19680, AT1G05507,
BEL10, AT1G19710, AT1G19720, ATTRX4, AT1G19740, PUP14, AT1G19840, AT1G19860, iqd32, AT1G19880, MGH3, GH9B5, AT1G19970, AT1G19980, AT1G05527, AT1G20070, AT1G20100, AT1G20110, AT1G20170, AT1G20180, AT1G20225, AT1G20230, AT1G20270, AT1G20280, AT1G20310,
DRT112, TIM17-1, ERD10, AT1G20460, AT1G20480, AT1G20490, OPCL1, AT1G20515, AAE1, CAT3, AT1G05563, AT1G20691, HMGB2, HMGB3, AT1G20770, SAUL1, AT1G20816, AT1G20823, AT1G20870, AT1G20875, AT1G20890, CDKB2;2, AT1G20940, AT1G20970, AT1G05613,
AT1G21000, AT1G05617, AT1G21050, AT1G21080, IGMT1, MIR5999, AT1G05633, IGMT4, AT1G05653, AT1G21326, AT1G21370, AT1G05663, AT1G05667, U6atac2, AT1G21395, AT1G21400, SKP2A, AT1G21440, AT1G21510, AT1G21590, PUM20, NADK2, EMB1968, PDIL1-1, AT1G21770,
AT1G21780, AT1G21790, p24delta5, AT1G21940, AT1G21950, TGA3, AT1G22160, ZYP1a, AT1G22270, ZYP1b, MBD8, AT1G22320, UGT85A2, UGT85A5, UGT85A3, AT1G22430, AT1G05747, AT1G05757, AT1G22510, AT1G22600, MYB3, A/N-InvD, AT1G22660, SUC2, AT1G22750,
GI, AT1G22850, AT1G22860, AT1G22930, TH1, LPR1, FRO3, AT1G23040, AT1G23070, PGM3, AT1G23200, AT1G23205, GGT1, AT1G23440, PERK12, SRO2, AT1G23710, AOR, AT1G23750, RSZ21, AT1G05847, AT1G23995, AT1G24010, AT1G24130, LGT9,
SEP3, AT1G05863, EMB2421, AT1G24440, AT1G24475, AT1G24480, AT1G24530, AT1G24580, AT1G24600, ASB1, AT1G25275, TLP10, AT1G25400, AT1G25422, BBX15, AT1G25510, AT1G25520, TEM1, AT1G25570, AT1G26270, AT1G26665, VTI1B, AT1G26690, AT1G26790, AT1G26900,
RPL10B, AT1G26930, AT1G27000, AT1G27050, AT1G27150, NTF2A, HK3, AT1G27330, AT1G27350, AT1G27420, AT1G27470, AT1G27480, EX2, AT1G27520, IRX9-L, SAT32, ATCSA-1, AT1G27930, AT1G27990, GH3.17, AT1G28280, ERF11, AT1G28395, GRX480, SYP61,
AT1G28530, AT1G28540, AT1G28640, AT1G28660, AT1G28680, AT1G06177, AT1G28815, AT1G28820, AT1G28830, NUDX15, AT1G29000, AT1G29060, AT1G29195, CIPK18, WRKY65, AT1G29290, AT1G29310, ERD2, COR314-TM2, AT1G29500, AT1G29560, CAB2, CAB1, NUDX25, PDH-E1 BETA,
AT1G30130, AT1G30170, AT1G30320, PSAK, ABCC12, AT1G30430, AT1G30515, AAE14, AT1G06347, UGT78D1, EMB2279, AT1G30630, AT1G30640, AT1G30660, AT1G30700, AT1G30720, JMJ18, AT1G06373, AT1G30860, AT1G31040, AT1G31150, AK-HSDH I, AT1G31255, AT1G31258, AT1G31270,
AGO3, LBD4, PSAF, AT1G31410, FEI1, NFD4, SGR2, AT1G06443, AT1G06447, AGL92, AT1G31790, CYP97A3, ACBP6, BRX, AT1G06473, AT1G06483, PRK, AT1G32127, IWS1, AT1G06527, AT1G06533, MKK10, HSFA1D, AOX1D, PRS2,
AT1G32410, AT1G32460, FdC2, AtLEA4-1, MYC2, CID11, NAC13, GBSS1, AT1G32910, NAC014, AT1G33102, GTL1, AT1G33250, AT1G06667, AT1G33415, AT1G33420, AT1G33590, AT1G33600, AT1G33610, AT1G33970, UPF3, AT1G34340, AT1G34420, AT1G34630, U4.10,
CINV1, ANNAT1, AT1G35780, TPPD, ACC2, AT1G36380, AT1G36622, AT1G42440, AT1G42480, BZIP60, LCV2, RAP2.6, AT1G43580, AT1G43600, AT1G07177, AT1G43610, FBP, AT1G07197, AT1G44000, AT1G07237, AT1G44080, CYCA1;1, ALDH3H1, CH1, PUP11,
Lhca5, AT1G46554, RAP2.1, AT1G47130, AT1G07323, AT1G07347, AT1G47310, AT1G07367, AT1G47530, AT1G47540, SEC3A, AT1G47655, C/VIF1, AT1G47970, AT1G47980, AT1G07463, KU80, AT1G07467, AT1G07477, AT1G48120, PER1, AT1G48280, DGAT3, DHNAT1, AGO1,
JAZ4, AT1G48610, HON5, AT1G48660, AT1G48745, AT1G48830, AT1G48840, AT1G48860, AT1G07507, YUC10, NUC-L1, AT1G48953, AT1G48960, AT1G49000, AT1G49032, WNK7, RABG3E, AT1G49330, AT1G49420, AT1G49450, AT1G49580, AT1G07573, CXE5, NQR, AT1G49680,
FUT12, AT1G49730, AT1G49830, AT1G49832, AT1G49870, AT1G49952, AT1G07603, AT1G50000, TUA2, AT1G50020, NTMC2T5.1, AT1G50270, AT1G50380, DWF5, AT1G50440, AT1G50450, AT1G50575, AT1G50580, AT1G50732, AT1G51090, CRR41, AT1G51130, FBH3, AT1G07717, AT1G07723,
AT1G51200, AT1G51355, AT1G07733, AT1G07737, AT1G51400, AT1G51402, AT1G51430, Y14, 4CL1, DOF1, IAR3, AT1G07773, AT1G52000, AT1G52140, AT1G07787, AT1G52220, PSAH2, AT1G52320, AT1G07803, AT1G52325, AT1G52330, AT1G52342, AT1G52343, AT1G52347, AT1G52540,
AT1G52565, AT1G52590, AT1G52600, AT1G52615, AT1G52618, AT1G52680, LEA7, AT1G52695, AT1G52790, AT1G52800, IAA6, AT1G52855, AT1G07843, NAC019, AT1G52905, AT1G53025, SPA4, AT1G53163, DJ1B, AT1G53282, TLP7, AT1G53340, AT1G53400, AT1G53560, AT1G53600,
AT1G53620, MSRB1, AT1G53690, RPT1A, AT1G53770, AT1G53790, AT1G53800, PME2, AT1G53935, GLIP2, GLIP3, AT1G54050, ASIL1, AT1G54095, ALDH7B4, AT1G54110, RSH3, NF-YA5, AT1G07947, BRX-LIKE3, AT1G54200, AT1G07957, EIF4A-2, AT1G54410, AT1G54420,
AT1G54500, AT1G54640, AT1G54740, TLP18.3, NF-YC3, AT1G54840, AT1G54850, AT1G54860, AT1G54870, AT1G08013, FRUCT5, AT1G55140, RH20, AT1G55152, AT1G55160, HUB2, AT1G55260, AT1G55265, AT1G55365, NDF5, AT1G55440, AT1G55450, AT1G55460, ZKT, BCDH BETA1,
TBP2, AT1G55525, AT1G55530, AT1G55535, AT1G55550, LAS, AT1G55590, MIR158b, PSAG, AT1G55673, AT1G55675, AT1G55690, AT1G55805, UKL3, AT1G55820, AT1G55960, NAC1, AT1G56040, AT1G56045, AT1G56080, AT1G56085, AT1G56165, NF-YC2, AT1G56180, AT1G56190,
AT1G56220, SAR1B, CRT1a, AT1G56500, GolS2, AT1G56612, AT1G56660, AT1G56710, AT1G57540, AT1G57600, Cand1, AT1G58110, BCA6, RLP9, MSL3, EMB1674, AT1G58265, ZW9, ZF14, RXW8, AT1G08257, CW9, AT1G59860, AT1G59910, AT1G59950,
PUB19, AT1G60200, AT1G60380, ARPC3, PANK1, AT1G60560, AT1G60570, ABC4, TBL2, FED A, AT1G60990, AT1G61065, NAC025, AT1G61170, AT1G61200, DWA3, AT1G08363, AT1G61240, FBS1, AT1G61370, LHCA3, MIR776, AT1G61780, AT1G61790, AT1G61795,
AT1G08437, BGLU46, AT1G61910, APR2, AT1G62305, AT1G62310, AT1G62370, AT1G62422, AT1G62420, FMO GS-OX3, AT1G08543, AT1G62590, AT1G62600, AT1G62660, AT1G08553, ANAC026, BETA-VPE, NG1, SCO1, AT1G62780, AT1G62790, AT1G08573, CuAO1, AT1G62870, AT1G63240,
CLE14, AT1G63290, AT1G63340, AT1G63390, AT1G63400, GPX8, AT1G63860, AT1G63880, DAL1, AT1G64050, AT1G64065, MAKR2, AT1G64150, AT1G64180, VHA-E3, AT1G64210, AT1G08663, AT1G64255, AT1G08667, NPR1, AT1G64385, RHD1, AT1G64460, AT1G64600, AT1G64618,
AT1G64620, CYP89A2, CYP89A5, G-TMT, Hrd1B, ECI1, HEXO3, AT1G65690, AT1G65830, FMO GS-OX1, AT1G65870, TPX1, AT1G66130, CMPG1, RGL1, PXMT1, MIR163, LIG6, AT1G66890, AT1G08867, AT1G66930, ZFP6, AT1G08883, TRM22, AT1G08887,
DIN9, ABA4, RBCS1A, LBD40, AT1G67105, AT1G08923, AT1G67300, AT1G67310, AT1G67328, AT1G67330, AT1G67360, AT1G67365, AT1G67400, AT1G67480, REV3, AT1G67590, AT1G67700, AT1G67785, AT1G67792, SUFE2, AT1G67855, AT1G67856, AT1G67880, AT1G67910, AT1G67920,
POD1, HPR, ATTPS6, FKF1, AT1G68140, BBX27, AT1G08973, AT1G68300, AE7, AT1G08983, AT1G68360, AT1G68440, IPT1, AT1G68470, LBD42, BBX14, AT1G08993, AT1G68620, AT1G68650, AT1G68670, AT1G09007, RTFL15, bZIP, MGP3, AT1G69000,
BIM2, AT1G69085, AT1G69170, AFP1, RPK1, PDCB4, WRKY57, CM3, ELF5A-3, AT1G09057, AT1G69450, AT1G69460, AT1G69470, AT1G69480, EXPA1, MYB105, AT1G69570, ZFHD1, SBH1, AT1G09097, AT1G69800, WRKY36, AMY3, AT1G69890, PP2A,
AT1G70000, AT1G70160, AT1G70175, AT1G70200, AT1G70209, CYCD1;1, TBL27, AT1G70280, AT1G09177, AT1G70420, SRO3, AT1G70450, AT1G70480, ARFA1D, AT1G70590, MIR777, AT1G70650, CLO4, HWI1, AT1G70750, AT1G09197, AT1G70780, PIN3, AT1G70949, AT1G70950,
AT1G71000, AT1G09217, AT1G71020, AT1G71080, AT1G71090, AT1G71110, AT1G71210, EBS1, CSN5B, GDPD4, AT1G71350, U5.12, SOL1, CK1, AT1G71710, PAB5, AT1G71840, SUC1, SUC5, AT1G09277, AT1G09283, ABCG25, AT1G71980, AT1G72020, AT1G72030,
dNK, TFIIIA, AT1G72100, AT1G72190, AT1G72200, AT1G72230, AT1G72250, ERO1, PSY1R, PUM23, ALAAT2, AT1G72350, AT1G72410, AT1G09307, JAZ6, AT1G72510, GER1, AT1G72620, AT1G09333, TRFL6, HAB1, AT1G72820, NF-YA3, AT1G09363, AT1G73020,
VPS46.2, AT1G73050, LPA3, AT1G09367, SUVH3, AT1G73120, AT1G73130, GTE3, AT1G73160, AT1G73170, AT1G73210, AT1G73390, AT1G73480, NUDT21, AT1G73560, AT1G73570, AT1G09393, AT1G09397, AT1G73600, LCR65, MPK15, MIR159a, AT1G73760, AT1G73770, AT1G73860,
AT1G73875, AT1G73885, AT1G73920, AT1G73980, SPPA, MYB122, AT1G74120, AT1G74130, AT1G09423, RLP14, AT1G09427, RLP16, AT1G74205, GDPD5, AT1G74290, AT1G74300, HSP101, AT1G74320, DPMS2, AT1G74350, AT1G74370, XXT5, AT1G74385, AT1G09447, FUT3,
AT1G74450, AT1G09493, GASA6, AT1G74675, EDS16, AT1G09513, AT1G74730, CPK30, AT1G74770, AT1G74780, AT1G74800, BOR5, AT1G74840, PTAC2, AT1G74860, NdhO, AT1G74929, ORA47, TIFY10B, FAB1, TLP-3, AT1G75060, AT1G75090, JAC1, AT1G09537,
AT1G75170, AT1G75200, AT1G75210, BBD1, AT1G75400, UBC16, AT1G09557, CKX5, AT1G75460, AT1G75490, AT1G75510, SRS5, AT1G75530, AT1G75590, AT1G75600, AT1G75620, AT1G75730, AT1G75770, AT1G75970, AT1G76020, VAB1, PETE1, ERD14, AT1G76240, AT1G76290,
SmD3, AT1G76380, PUB43, ATL8, AT1G76440, AT1G76450, AT1G76460, AT1G76465, HMG1, CDKB2;1, CP12-3, AT1G76570, AT1G09633, AT1G76670, AT1G09653, AT1G76728, COG0212, AT1G76740, AT1G76878, AT1G09697, SKP2B, AT1G77090, AT1G77093, AT1G09703, ADH1,
AT1G77145, AT1G77200, STP14, AT1G77220, AT1G77250, AT1G77260, AT1G77270, AT1G77280, APPR6, AT1G77370, CYCA1;2, AT1G77400, AT1G09733, NAC032, AT1G77480, TAPX, AT1G77500, PDIL1-2, LACS9, AT1G77640, AT1G77680, AT1G77682, AT1G77750, AT1G77765, AT1G77780,
AT1G77800, AT1G77810, AT1G77815, AT1G77855, KOM, MUB5, SULTR1;2, AT1G09773, AT1G78040, AT1G78070, AT1G78140, AT1G78150, AT1G78172, AT1G78210, AT1G09793, AT1G78230, AT1G78250, UGT85A4, AT1G78280, NCED9, SPS1, MSL6, GGH2, BEH4, TBL42,
AT1G78790, AT1G78840, AT1G78850, AT1G78895, VHA-A, AT1G78910, AT1G78995, PSBR, AT1G79060, BRG2, AT1G79150, ECT8, NUA, AT1G79290, AT1G79300, MC7, MC4, EMB1135, CYP79C1, OCT5, ALDH5F1, ALIS5, AT1G79510, AT1G79520, AT1G79529,
GAPCP-1, AT1G79630, NADP-ME4, DTA4, AT1G79780, FHY1, ENODL7, PP2-B11, AT1G80120, AT1G80130, GLYI7, AT1G80170, AT1G80230, GA3OX2, ERH3, AT1G80380, AT1G80440, NHO1, PTAC17, AT1G80530, AT1G80550, AT1G80555, IMD2, AT1G80570, AT1G80610,
AT1G80620, HA9, AT1G09987, AT1G80850, AT2G01080, RHA2B, AT2G01275, MEE65, AT2G01300, At17.1, AT2G01410, AT2G03975, PIN4, AT2G01422, HB17, AT2G03995, AT2G01480, PAHX, AT2G01580, CRR3, AT2G01600, PDLP6, AT2G01680, AT2G01720, CPSF73-II,
AT2G01820, WOL, EMB975, AT2G04125, AT2G01900, AT2G01913, PQL3, AT2G01920, TET14, AT2G02160, TOM3, GSTZ2, AT2G02400, AT2G02410, AT2G02570, CYP71B9, AT2G02620, AT2G02635, AT2G04265, PLPB, AT2G02780, APK2B, AT2G04335, AT2G02880, GSTF3,
AT2G04435, U2.10b/12, AT2G04465, AT2G03020, AT2G03040, MED8, SPP, AT2G03280, AT2G03290, WRKY3, MIR398a, PAP9, AT2G03470, AT2G03550, MGT3, AT2G03630, AT2G04535, AT2G03700, AT2G03740, AT2G03810, NMD3, AT2G03823, PI4K GAMMA 7, AT2G04080, AT2G04100,
LACS8, AT2G04378, AT2G04380, AT2G04390, IBR5, AT2G04680, AT2G04690, AT2G04845, AT2G04850, LHCB2.2, AT2G05160, AT2G05185, AT2G04955, AT2G04965, AT2G05765, AT2G05786, AT2G05790, AT2G05920, AT2G06002, FIP1, AT2G06025, OPR3, PSBX, AT2G07000, CAS1,
AT2G05075, AT2G09970, AT2G09990, AT2G11215, AT2G11225, AT2G12190, AT2G12400, AGT, CALS5, ALDH6B2, AGL44, AT2G06085, AT2G14247, AT2G14510, AT2G14520, VSR3, AT2G06225, AT2G14775, AT2G14878, AGP9, GH3.1, AT2G15320, FUT4, UGT73B5, LCR10,
AT2G15555, AT2G15695, AT2G15950, AT2G15960, COR413-PM1, AT2G16230, AT2G16240, AT2G16245, AT2G06615, AT2G16340, AT2G16365, BLH7, AT2G06635, ROC3, TOC132, MYB7, AT2G16760, PIP2;8, UBC23, AT2G16940, AT2G16980, AT2G06835, AT2G06855, AT2G06865, AT2G17295,
AT2G17300, RHA3A, HMGB4, cPT1, AT2G17590, STY8, NIP2, MCA2, VPS35A, ERD7, AT2G17845, AT2G17850, AT2G07015, AT2G17970, AT2G17972, TAF14, HIS1-3, AT2G18090, MPK7, AT2G18193, PPa2, AT2G18240, AT2G18340, HB24, AT2G18360,
SDH1-2, LCV3, AT2G18540, AT2G18560, AT2G18570, MEE16, AT2G18670, AT2G18680, TPS11, AT2G18735, AT2G18740, PHYB, AT2G18860, AT2G18876, AT2G18969, AT2G19180, AT2G19210, AT2G19310, AT2G19320, AT2G19400, AT2G19460, TET2, AT2G19700, AT2G19710, PRF5,
AT2G19796, MIOX2, AT2G19802, OZF1, LCR60, AT2G20250, PSAE-2, MUR3, AT2G20390, AT2G20400, AT2G20515, FLA6, AT2G20670, AT2G20760, GCL2, AT2G20780, AT2G20784, PSB29, MCM10, SYTA, GRP2B, AT2G21130, AT2G21300, FBA1, VHA-A2,
AT2G21430, LEA, AT2G21520, AT2G21570, GRP7, AT2G21670, AT2G21720, AT2G21780, AT2G21820, AT2G21830, AT2G21860, SKIP6, AT2G21960, SEP2, RKP, AT2G22080, AT2G22155, PLAT2, AT2G22180, TPPE, AT2G22200, MIPS2, AT2G22241, RIBA2, AGP2,
AT2G07585, AT2G07595, AT2G22482, UCP5, AT2G22590, AT2G22760, NAI1, AT2G22790, HAT9, AT2G22807, AT2G22820, AT2G22821, AT2G07850, AT2G22880, AT2G22930, SCPL11, AT2G23118, AT2G23120, NRAMP3, GH3.3, AT2G23321, AT2G23360, AT2G23370, CLF, AT2G23390,
ICK1, AT2G07940, RTNLB13, YCF37, AT2G23672, AT2G23790, ENODL11, AT2G24020, ASG1, AT2G24130, HHP3, AT2G24205, AT2G07975, AT2G07985, AT2G07990, AT2G07995, AT2G24280, AT2G08025, AT2G24360, AT2G24410, AT2G24420, AT2G24440, AT2G08055, HA5, AFR,
AT2G24545, AT2G24550, AT2G24580, AT2G24625, SDG21, AT2G24780, COL3, CIPK16, SDF2, CYP82F1, CCP3, AT2G25250, AT2G25260, AT2G25430, AT2G25460, AT2G25520, AT2G25530, DBP1, AT2G25625, AT2G25770, AT2G25780, AUR2, AT2G25890, ELF3, ALPHA-VPE,
AT2G25964, GLDP2, AT2G26110, ftsh4, HSFA2, MIR825, PEX10, AT2G26355, AT2G26380, AT2G26515, AT2G26520, AR781, WEB1, RPN13, AT2G26600, AT2G26690, AT2G26692, AT2G27080, AT2G27180, AT2G27330, AT2G27340, OTLD1, AT2G27420, AT2G08205, NF-YB11,
AT2G27480, AT2G27500, AT2G27590, SKD1, CYP94C1, PD1, AT2G27940, AT2G27950, AT2G28200, AT2G08255, NCRK, AT2G08260, CNGC15, AT2G28330, AT2G28390, AT2G28400, LBD11, AT2G28720, AT2G28725, AT2G28730, HIS4, AT2G28780, AT2G08295, ALB3, CXIP4,
AT2G28920, AT2G28940, AT2G29070, GSTU1, AT2G29500, AT2G29510, TIM10, RPC14, TUB7, ENOC, AT2G29620, AT2G29628, THIC, PHT4;1, AT2G29679, CDC6, UGT71D1, OTP81, ELF4-L1, FAD3, AT2G30000, TBL45, MAPKKK14, ZIP6, AT2G30100,
UBA1, AT2G30115, UGT87A2, AT2G30150, EMB3147, AT2G30230, SIP4, AT2G30362, TPP, NET4B, AT2G08395, PSBW, AT2G30600, AT2G30766, PSBP-2, AT2G30810, AT2G30820, GSTF10, AT2G30945, VAR2, AT2G31005, AT2G31010, AT2G31130, ERF15, CDT1A,
AT2G31580, AT2G31585, ARI11, AT2G31790, AT2G31800, AT2G31810, AT2G31820, MRL7-L, AT2G31850, CYS2, AT2G31981, AT2G32020, PUR ALPHA-1, AT2G32090, OFP16, AT2G32200, AT2G32210, AT2G32220, AT2G32240, AT2G32315, AT2G32320, AT2G32415, MAPKKK17, EMB2795, AT2G08535,
RLP22, PDIL2-3, ATP3, RLP26, AT2G33180, XID, AT2G33250, AT2G08560, AT2G33280, AT2G33350, RD20, CPL3, AT2G33550, BUBR1, GALS1, LYK5, AT2G33585, CRL1, AT2G33630, AT2G33640, AT2G33685, PP2CG1, PHO2, AT2G33830, AT2G08635,
AT2G33845, AT2G34010, AT2G34160, CIPK13, AT2G34250, AT2G34330, LHB1B2, LHB1B1, AT2G34450, AT2G34460, AT2G34480, CCP1, AT2G34590, AT2G34610, AT2G34620, PID, FAH1, WRKY35, AT2G34985, AT2G34990, AT2G08710, AT2G35170, IKU1, AT2G35250, AT2G35260,
LEA18, AT2G08735, AT2G35460, AT2G35605, FEI2, MOR1, CSLA07, AT2G08750, AT2G35680, ACX5, ERF38, SAMTL, AT2G08775, AT2G35880, AT2G35910, PUB23, EDA12, AT2G36026, AT2G36030, AT2G36090, AT2G36200, AT2G08780, ABI5, AT2G36280, AT2G36300,
FACE2, ABCG34, SBE2.1, HRD, AT2G36550, AT2G36580, AT2G36630, ECP63, AT2G36670, GAMMA-TIP, GSL8, AT2G36860, AT2G36895, AT2G08845, TKI1, TRFL8, NF-YB8, AT2G37130, AT2G37240, ADK, TTG2, AT2G37290, ALS3, AT2G37370, MAKR3,
UMAMIT13, AT2G37470, AGD7, ORC2, AT2G37585, AS1, AT2G37650, AT2G37660, TBL15, AT2G08885, AT2G37750, AKR4C8, AT2G37880, AT2G37980, AT2G38000, AT2G38025, AT2G38030, CAC3, DET2, PHT4;2, AUX1, AT2G08935, AT2G38152, AT2G08940, CAX1,
PYL4, AT2G08955, MIR390a, AT2G08960, DREB19, AT2G38350, AGT3, AT2G38410, AT2G38420, AT2G38465, CIPK22, LTP2, AT2G38550, AT2G08970, AT2G38600, AT2G38610, GAUT7, AT2G38660, AT2G38740, HTA8, AT2G38820, AT2G38840, YLS5, AT2G38905, AT2G08990,
EMB2799, AT2G39170, ATATH8, AT2G09015, AT2G09020, AT2G39240, AT2G09025, AT2G39260, AT2G39270, AT2G39280, PGP1, ABCG1, MAKR4, AT2G39375, AT2G39420, MTP11, RPL23AA, AT2G09050, AT2G39518, ACR9, AT2G09060, AT2G09065, AT2G09070, AT2G09075, AT2G39710,
RCA, P5CS1, AT2G39865, AT2G39870, AT2G39950, AT2G39980, HSPRO2, LHCB4.3, AT2G40120, CZF1, TBL30, GEA6, AT2G40230, AT2G09140, AT2G40270, FER4, AT2G40310, PYL6, DREB2C, AT2G40350, AT2G40400, AT2G40420, AT2G40480, HEME2, ETG1,
AT2G40600, AT2G40640, WRKY54, AT2G09180, AT2G09185, AT2G40770, AT2G40780, AT2G40800, ATG18C, RHC1A, AT2G40860, CYSA, UMAMIT11, MYBC1, CAMBP25, AT2G41082, AT2G41090, AT2G09220, TCH3, AT2G41160, AT2G41190, BHLH100, AT2G41250, M10, AT2G09250,
AT2G41312, AT2G41380, WIH2, ERD15, GPT, SFGH, GPDHC1, ACA4, AT2G41640, AT2G09300, AT2G41705, AT2G09305, AT2G41710, AT2G41750, AT2G41760, AT2G41790, AT2G41810, PGAZAT, AT2G41870, AT2G09315, OXS2, ZFP8, AT2G42140, AT2G09335, AT2G42220,
AT2G09355, AT2G09360, AT2G42290, AT2G42300, AT2G42350, AT2G42360, BZIP34, AT2G42490, COR15A, AT2G42560, GRF9, AT2G09380, MAX2, AT2G42640, AT2G42650, AT2G42750, AT2G42770, AT2G42780, CSY3, AT2G09405, PAR1, MPK20, AT2G42885, AT2G42900, AT2G42910,
AT2G42940, AT2G42950, AT2G42970, AT2G42975, PIF4, PAO2, AT2G43120, AT2G43240, AT2G43320, INT1, AT2G09445, AT2G09450, AT2G43390, ETFQO, AT2G43480, AT2G43540, AT2G43550, CHI, SSI2, ARL, AT2G44130, AT2G44300, AT2G44310, EML4, BGLU17,
PEN2, AT2G44578, AT2G44600, RAB6A, MTACP-1, AT2G09535, AT2G44660, AT2G44710, AT2G44730, AT2G44735, AT2G44770, DAD1, AT2G44940, AT2G44970, CCD7, EMB2766, AT2G45023, AT2G45030, AT2G45040, SEC61 BETA, AT2G45120, ATG8E, SAUR36, AT2G45290, AT2G45300,
AT2G09605, AT2G45360, BEN1, LBD18, AT2G09630, AT2G09635, DHDPS2, FLA8, AUR3, AT2G45590, AT2G45610, AT2G45630, AT2G45685, AT2G45720, AT2G45730, PEX11D, AT2G45750, BAP2, AT2G45820, AT2G45840, AT2G45910, AT2G09675, ATI1, AT2G45990, AT2G46000,
BRM, AT2G46170, AT2G46200, SLD2, ABIL1, AT2G46290, AT2G46300, AT2G46308, CRF5, AT2G09715, PI4K GAMMA 4, AT2G09725, AT2G46520, AT2G46550, AT2G46580, AT2G09735, AT2G46600, RS31a, AT2G46620, AT2G46630, AT2G46640, MIR166a, AT2G09755, CRK3, AT2G46735,
GulLO2, PRR9, ZAT, PSI-P, DUF4, AT2G46850, PAP14, AT2G46910, AT2G46930, AT2G09765, AT2G09770, ASY3, MIR408, PTI1-4, SDR5, AT2G47150, GolS1, AT2G09825, MYB2, AT2G47210, DUF6, UPB1, AT2G47350, AT2G47370, AT2G47390,
CP12-1, MYB12, UNE5, AT2G09915, AT2G09935, AT2G47560, AT2G47670, RFI2, AT2G47710, AT2G47720, GSTF8, AT2G47740, AT2G47780, NF-YB5, AT2G47870, AT2G47890, NET3C, AT2G48000, RKF3, AT2G48020, AT2G48030, AT3G01060, ENODL16, KIN10, AT3G01160,
AT3G01170, AT3G01270, VDAC1, AT3G00995, AT3G01490, LSF1, AT3G01513, AT3G01570, AT3G01572, AT3G01580, AT3G01590, GLCAK, AT3G01740, AT3G01750, AT3G01055, AT3G01820, AT3G01830, AT3G01850, AT3G01860, AT3G01980, ACR6, ROXY1, AT3G02010, SRG3, KUP3,
AT3G02100, scpl25, TMAC2, RGP1, AT3G02290, AT3G02315, AT3G02320, AT3G02330, AT3G02335, AT3G02340, COL2, AT3G02390, AT3G02400, ICME-LIKE2, SAMDC, AT3G02480, MEE31, STE1, AT3G02715, DJ1D, PFA-DSP3, SKOR, AT3G02910, RPA32B, AT3G02930,
AT3G02960, EXL6, AT3G02975, AT3G01225, MCC1, HSFA1E, AT3G03100, XPO1B, AT3G03150, AT3G03160, AT3G03170, UGP1, LCAT3, AT3G03320, AT3G03440, RGL2, CHAT, NPC3, AT3G03550, AT3G03620, CS26, BGLU25, EDA5, AT3G03680, UNE7,
AT3G03773, AT3G03790, SYP131, AT3G04000, AT3G04040, NAC046, NAC047, SIP1A, AGL57, GAPC1, AT3G04130, SEC, AT3G04250, LTL1, PDLP4, NAC048, PEX12, AHL19, DAN1, AT3G04640, AT3G04650, WRKY39, IAA16, MIR167c, AT3G04860,
CYSD1, ACP1, AT3G01555, NHX2, AT3G05160, AT3G05170, ATL6, AT3G05260, RLP31, ALY2, AT3G05390, AT3G05400, ACBP4, AT3G05425, AT3G05430, CPA, AT3G01655, TOPP9, RPL18, AT3G05600, AT3G01665, AT3G01675, U1.7, AT3G05685, AT3G05700,
SYP43, AT3G05746, TRM6, AIF1, INVH, AT3G05830, AT3G05835, ATSK12, AT3G05858, RCI2B, AT3G05980, NP3, NIP7;1, AT3G06105, MKP2, AT3G06150, AT3G06160, AT3G06280, AT3G06470, PDK, A/N-InvC, AT3G06520, PAPS3, AT3G06570, AT3G06590,
ACLB-1, AT3G66652, AT3G66654, AGL91, AT3G36659, AT3G06670, AT3G06750, AT3G01895, AT3G06780, BRCC36B, AT3G06840, BCE2, AT3G06868, AT3G07010, AT3G07090, AT3G01935, AT3G07120, AT3G07150, AT3G07255, AT3G07260, AT3G07310, AIR12, AT3G07460, AT3G07470, AT3G07480,
AT3G01995, AT3G07510, COL9, p24beta2, AT3G07690, AT3G07730, OBE1, AT3G07940, PIP5K6, AT3G08020, AT3G08630, AT3G08636, AT3G08640, AT3G08650, AT3G08670, S6K2, PK1, ATSIK, AT3G08780, AT3G08790, AT3G08890, LHCB4.2, AT3G08960, ATERDJ3A, AT3G08990,
AT3G09000, AT3G09100, AT3G09140, HY2, PYK10, AT3G09280, AT3G09470, AT3G09480, AT3G09490, AT3G09505, EXO70H3, AT3G09540, AT3G09550, AT3G09595, RVE8, MCM8, AT3G09670, AT3G09690, AT3G09850, AT3G09860, AT3G09930, EDA31, AT3G10015, AT3G10020, MEE67,
AT3G02285, PAP16, AT3G10195, AT3G10200, AT3G10250, AT3G10290, AT3G10300, AT3G10405, SCPL49, AT3G10415, SPD1, NAC052, NAC053, MTM1, UNE9, NUDX26, NAP7, AT3G10680, SUN2, ASD1, MIR158a, AT3G10750, AT3G10815, AT3G10820, AT3G10840,
AT3G10845, AT3G10915, MSD1, AZG1, SAG20, DREB2B, FER2, AT3G11180, PIRL9, AT3G11402, AT3G11395, PRA1.A3, AT3G11470, AT3G11560, AT3G11580, AT3G11590, DGD1, FLA18, AT3G11770, AT3G11780, AT3G11800, PUB24, AT3G11850, AT3G11870, ANT1,
UBP13, FAD2, FLR1, scpl17, AT3G12210, RBR1, AT3G12290, BUG22, AT3G12320, ARP5, AT3G12385, AT3G12390, AT3G12470, NF-YC11, AT3G12502, AT3G02535, AT3G12510, TRFL9, AT3G12590, NUDT16, AT3G12835, AT3G02605, AT3G12970, AT3G12977, AT3G13040

Transcription factor: GBF3 (G-box binding factor 3)
